Organism: Homo sapiens
Source: Harmonizome dataset WikiPathways Pathways
Set type: pathway

Genes (127):
SNORD35B RPS26 SNORD55 RPL27 RPL8 SNORD34 SNORD102 UBA52 RPS19 RPS6KB1 RPS18 SNORA6 SNORA27 RPL34 RPL23 SNORD14B RPL36A-HNRNPH2 RPL36A MRPL19 RPL5 RPS15 RPS16 RPL21 RPLP0 SNORD21
SNORA62 SNORA70 RPL10A RPS7 RPL35A RPS11 RPS14 RPS10 SNORD18A RPS15A RPL14 RPL17-C18orf32 SNORD83B RPSA RPL9 RPS6KA2 RPS24 RPL10 SNORA64 RPL36 RPL39 RPS6KB2 RPS20 RPL27A SNORD35A
SNORA52 RPL13A SNORD18C RPL13 SNORD58C SNORD139 RPS29 RPS17 RPL37 RPL18A SNORD18B RPL3L SNORA3A SNORD42A SNORD36A RPL41 RPS23 RPS28 SNORA21 LOC100508408 RPS4Y1 FAU RPLP1 RPS3 RPS2
SNORD54 RPL22 RPL7A SNORD33 RPL26 RPS4X RPL35 RPS3A RPL19 RPL30 SNORD68 RPS6 RPS6KA1 SNORA68 RPL31 RPS5 LOC100996747 RPS25 RPS12 SNORD58B SNORD58A RPS27A RPL6 SNORD32A RPL23A
SNORD36B RPL11 RPS6KA6 RPL4 RPL15 RPL37A RPL29 RPL17 RPL32 SNORD73A SNORD24 RPL24 RPL3 RPS9 SNORD16 RPS6KA3 RPL7 RPS27 RPL38 RPL28 RPL18 RPS13 RPS8 RPL12 RPLP2
RPS21 SNORD38B

Gene list: Cytoplasmic Ribosomal Proteins(Homo sapiens)
Link: http://www.wikipathways.org/instance/WP477_r67139
